Organism: Macaca mulatta
Source: Gene Ontology annotations
Aspect: cellular component
Evidence codes: IEA electronic annotation

Genes annotated directly (1):
- SPAAR (small regulatory polypeptide of amino acid response): colocalizes with, IEA

Genes annotated directly: part of, IEA (4):
ATP6AP1, ATP6V0D1, ATP6V1D, ATP6V1E1

GO term: lysosomal proton-transporting V-type ATPase complex
A proton-transporting two-sector ATPase complex found in the lysosomal membrane, where it acts as a proton pump to mediate acidification of the lysosomal lumen.
Identifier: GO:0046611
Synonyms: lysosomal hydrogen-translocating V-type ATPase complex
Parent terms: is a vacuolar proton-transporting V-type ATPase complex; part of lysosomal membrane
